Gene list: GOBP_POSITIVE_REGULATION_OF_APOPTOTIC_SIGNALING_PATHWAY
Species: Homo sapiens
Database: MSigDB 2026.2.Hs, GO biological process
Description: positive regulation of apoptotic signaling pathway
Exact source: GO:2001235

Members (107):
- ADCY10 (adenylate cyclase 10)
- AGT (angiotensinogen)
- AGTR2 (angiotensin II receptor type 2)
- APP (amyloid beta precursor protein)
- ATF3 (activating transcription factor 3)
- BAX (BCL2 associated X, apoptosis regulator)
- BBC3 (BCL2 binding component 3)
- BCAP31 (B cell receptor associated protein 31)
- BCL10 (BCL10 immune signaling adaptor)
- BCL2L11 (BCL2 like 11)
- BCL2L14 (BCL2 like 14)
- BCLAF1 (BCL2 associated transcription factor 1)
- BECN1 (beclin 1)
- BID (BH3 interacting domain death agonist)
- BOK (BCL2 family apoptosis regulator BOK)
- CAV1 (caveolin 1)
- CD40LG (CD40 ligand)
- CLU (clusterin)
- CRADD (CARD and death domain containing adaptor protein)
- CYLD (CYLD lysine 63 deubiquitinase)
- DAB2IP (DAB2 interacting protein)
- DDIT3 (DNA damage inducible transcript 3)
- DEDD2 (death effector domain containing 2)
- EIF5A (eukaryotic translation initiation factor 5A)
- FADD (Fas associated via death domain)
- FAS (Fas cell surface death receptor)
- FASLG (Fas ligand)
- FBH1 (F-box DNA helicase 1)
- FBXW7 (F-box and WD repeat domain containing 7)
- FIS1 (fission, mitochondrial 1)
- G0S2 (G0/G1 switch 2)
- GPER1 (G protein-coupled estrogen receptor 1)
- GSDME (gasdermin E)
- HTRA2 (HtrA serine peptidase 2)
- HYAL2 (hyaluronidase 2)
- IFNB1 (interferon beta 1)
- ING5 (inhibitor of growth family member 5)
- INHBA (inhibin subunit beta A)
- ITM2C (integral membrane protein 2C)
- LCK (LCK proto-oncogene, Src family tyrosine kinase)
- LTA (lymphotoxin alpha)
- LTB (lymphotoxin beta)
- LTBR (lymphotoxin beta receptor)
- MCL1 (MCL1 apoptosis regulator, BCL2 family member)
- MIR15A (microRNA 15a)
- MIR16-1 (microRNA 16-1)
- MIR186 (microRNA 186)
- MIR210 (microRNA 210)
- MIR26B (microRNA 26b)
- MIR27B (microRNA 27b)
- MIR449A (microRNA 449a)
- MMP2 (matrix metallopeptidase 2)
- MSX1 (msh homeobox 1)
- MYC (MYC proto-oncogene, bHLH transcription factor)
- NACC2 (NACC family member 2)
- NCK1 (NCK adaptor protein 1)
- NCK2 (NCK adaptor protein 2)
- NHERF1 (NHERF family PDZ scaffold protein 1)
- NKX3-1 (NK3 homeobox 1)
- NUPR1 (nuclear protein 1, transcriptional regulator)
- PAK2 (p21 (RAC1) activated kinase 2)
- PDCD5 (programmed cell death 5)
- PMAIP1 (phorbol-12-myristate-13-acetate-induced protein 1)
- PML (PML nuclear body scaffold)
- PPARG (peroxisome proliferator activated receptor gamma)
- PPP2R1B (protein phosphatase 2 scaffold subunit Abeta)
- PYCARD (PYD and CARD domain containing)
- RET (ret proto-oncogene)
- RIPK1 (receptor interacting serine/threonine kinase 1)
- RNF183 (ring finger protein 183)
- RPL26 (ribosomal protein L26)
- RPS3 (ribosomal protein S3)
- RPS7 (ribosomal protein S7)
- S100A8 (S100 calcium binding protein A8)
- S100A9 (S100 calcium binding protein A9)
- SEPTIN4 (septin 4)
- SFPQ (splicing factor proline and glutamine rich)
- SFRP1 (secreted frizzled related protein 1)
- SIAH1 (siah E3 ubiquitin protein ligase 1)
- SIRT1 (sirtuin 1)
- SOD1 (superoxide dismutase 1)
- SP1 (Sp1 transcription factor)
- STYXL1 (serine/threonine/tyrosine interacting like 1)
- TAF6 (TATA-box binding protein associated factor 6)
- TGFBR1 (transforming growth factor beta receptor 1)
- THBS1 (thrombospondin 1)
- TLR4 (toll like receptor 4)
- TLR6 (toll like receptor 6)
- TNF (tumor necrosis factor)
- TNFRSF12A (TNF receptor superfamily member 12A)
- TNFSF10 (TNF superfamily member 10)
- TNFSF11 (TNF superfamily member 11)
- TNFSF12 (TNF superfamily member 12)
- TNFSF14 (TNF superfamily member 14)
- TNFSF15 (TNF superfamily member 15)
- TP53 (tumor protein p53)
- TP53BP1 (tumor protein p53 binding protein 1)
- TP63 (tumor protein p63)
- TP73 (tumor protein p73)
- TPD52L1 (TPD52 like 1)
- TRAF2 (TNF receptor associated factor 2)
- TRAF7 (TNF receptor associated factor 7)
- TRIM39 (tripartite motif containing 39)
- UBB (ubiquitin B)
- VNN1 (vanin 1)
- WNT5A (Wnt family member 5A)
- WWOX (WW domain containing oxidoreductase)
